Disease: autosomal recessive limb-girdle muscular dystrophy type 2I
Species: Mus musculus
Database: Rat Genome Database disease ontology annotations
Description: An autosomal recessive limb-girdle muscular dystrophy that has material basis in homozygous or compound heterozygous mutation in the gene encoding fukutin-related protein (FKRP) on chromosome 19q13.3.
Identifier: DOID:0110299
Synonyms: autosomal recessive limb-girdle muscular dystrophy 9; LGMD2I; LGMDR9; limb-girdle muscular dystrophy due to FKRP deficiency; limb-girdle muscular dystrophy-dystroglycanopathy, FRKP-related; limb-girdle muscular dystrophy-dystroglycanopathy, type C5
Parent terms: is a autosomal recessive limb-girdle muscular dystrophy
Evidence codes: IAGP association of genotype and phenotype; ISO sequence orthology

Genes annotated directly (1):
- Fkrp (fukutin related protein): IAGP from MouseDO; ISO from OMIM; ISO from ClinVar PMID:10838249; 7 more | treatment, ISO PMID:25048216
